# Periventricular Nodular Heterotopia

Organism: Homo sapiens
Source: DisGeNET, all sources
Class: Disease or Syndrome

Score 0.3 or more (7):
ERMARD FLNA ARFGEF2 NEDD4L MAP1B ARF1 TMTC3

Score 0.1 to 0.3 (12):
- DCHS1 (dachsous cadherin-related 1)
- FMR1 (fragile X messenger ribonucleoprotein 1)
- FAT4 (FAT atypical cadherin 4)
- CSF1R (colony stimulating factor 1 receptor)
- DHCR7 (7-dehydrocholesterol reductase)
- MAN1B1 (mannosidase alpha class 1B member 1)
- KAT6B (lysine acetyltransferase 6B)
- RTTN (rotatin)
- C2CD3 (C2 domain containing 3 centriole elongation regulator)
- ANKRD11 (ankyrin repeat domain 11)
- SLC25A24 (solute carrier family 25 member 24)
- ZSWIM6 (zinc finger SWIM-type containing 6)

Score below 0.1, mostly text-mined (26):
DCX, PAFAH1B1, AKT1, ERN1, GNAI2, LLGL1, MAP3K4, MEN1, RELN, YWHAE, HESX1, NES, SMUG1, DLL1, RMDN1, DCDC2, RMDN3, PLEKHG6, PHF10, SYBU, INTS8, FAM20C, KIAA0319L, MOB2, RMDN2,
ARX

UMLS: C1868720
